Organism: Caenorhabditis elegans
Source: WormBase anatomy annotations

Genes expressed here (1):
- unc-53 (Adapter protein unc-53;Calponin-homology (CH) domain-containing protein): WBPaper00005353

Structure: um1
Uterine muscle 1
Identifier: WBbt:0004877
Parent terms: is a uterine muscle, type 1
